Six3 (sine oculis-related homeobox 3)
Mus musculus, TFLink, small-scale evidence

Targets (5):
- Crygd (crystallin, gamma D): inferred by curator [TRRUST]; PMID 11139622, 29087512
- Wnt1 (WNT family member 1): inferred by curator [TRRUST]; PMID 18094027, 20682799, 29087512
- Wnt8b (WNT family member 8B): inferred by curator [TRRUST]; PMID 20890044, 29087512
- Shh (sonic hedgehog signaling molecule): inferred by curator [TRRUST]; PMID 18694563, 29087512
- Pax6 (paired box 6): inferred by curator [TRRUST]; PMID 12072567, 29087512
